Ochotona roylei: curated Gene Ontology annotations
Source: UniProt-GOA
Evidence codes: ISS sequence or structural similarity

mitochondrial inner membrane (cellular component, GO:0005743)
- MT-CYB (Cytochrome b): located in, ISS
